Disease: osteogenesis imperfecta type 8
Species: Xenopus tropicalis
Database: Alliance of Genome Resources disease annotations
Description: An osteogenesis imperfecta that has material basis in mutation in the P3H1 gene on chromosome 1p34.2.
Identifier: DOID:0110336
Synonyms: OI8; OI, TYPE VIII; osteogenesis imperfecta type VIII; P3H1-RELATED CONDITION
Parent terms: is a autosomal recessive disease; is a osteogenesis imperfecta
Evidence codes: IEA electronic annotation

Associated genes (5):
- LOC101733740 (prolyl 3-hydroxylase 1-like): implicated via orthology, IEA based on P3H1 (Hsa), P3h1 (Mmu)
- LOC101734514 (prolyl 3-hydroxylase 1-like): implicated via orthology, IEA based on P3H1 (Hsa), P3h1 (Mmu)
- LOC101734646 (prolyl 3-hydroxylase 1-like): implicated via orthology, IEA based on P3H1 (Hsa), P3h1 (Mmu)
- LOC105945914 (prolyl 3-hydroxylase 1-like): implicated via orthology, IEA based on P3H1 (Hsa), P3h1 (Mmu)
- p3h1 (prolyl 3-hydroxylase 1): implicated via orthology, IEA based on P3H1 (Hsa), P3h1 (Mmu)
